Organism: Homo sapiens
Source: miEAA, MNDR precursor

microRNAs (74):
- hsa-let-7i
- hsa-mir-106b
- hsa-mir-107
- hsa-mir-124-1
- hsa-mir-1249
- hsa-mir-125a
- hsa-mir-125b-1
- hsa-mir-142
- hsa-mir-146a
- hsa-mir-146b
- hsa-mir-151a
- hsa-mir-17
- hsa-mir-181a-1
- hsa-mir-181a-2
- hsa-mir-186
- hsa-mir-18a
- hsa-mir-193b
- hsa-mir-197
- hsa-mir-199a-1
- hsa-mir-20a
- hsa-mir-20b
- hsa-mir-211
- hsa-mir-214
- hsa-mir-216a
- hsa-mir-217
- hsa-mir-22
- hsa-mir-221
- hsa-mir-223
- hsa-mir-23b
- hsa-mir-30a
- hsa-mir-30e
- hsa-mir-328
- hsa-mir-330
- hsa-mir-342
- hsa-mir-361
- hsa-mir-362
- hsa-mir-365a
- hsa-mir-378a
- hsa-mir-382
- hsa-mir-409
- hsa-mir-424
- hsa-mir-432
- hsa-mir-449a
- hsa-mir-452
- hsa-mir-455
- hsa-mir-493
- hsa-mir-501
- hsa-mir-508
- hsa-mir-509-1
- hsa-mir-509-3
- hsa-mir-510
- hsa-mir-513a-1
- hsa-mir-517a
- hsa-mir-518e
- hsa-mir-519b
- hsa-mir-532
- hsa-mir-539
- hsa-mir-550a-1
- hsa-mir-571
- hsa-mir-574
- hsa-mir-576
- hsa-mir-584
- hsa-mir-593
- hsa-mir-604
- hsa-mir-621
- hsa-mir-625
- hsa-mir-632
- hsa-mir-646
- hsa-mir-650
- hsa-mir-7-1
- hsa-mir-767
- hsa-mir-888
- hsa-mir-891a
- hsa-mir-98

microRNA set: Melanoma cutaneous malignant 2
